Organism: Homo sapiens
Source: Rat Genome Database disease ontology annotations
Evidence codes: IAGP association of genotype and phenotype; ISS sequence or structural similarity

Genes annotated directly (1):
- MKRN3 (makorin ring finger protein 3): IAGP from ClinVar; IAGP from OMIM; IAGP from ClinVar PMID:23738509; 3 more

Disease: central precocious puberty 2
A central precocious puberty that has material basis in heterozygous mutation on the paternal allele of the MKRN3 gene on chromosome 15q11.2.
Identifier: DOID:0112309
Synonyms: CPPB2; MKRN3-RELATED CONDITION; MKRN3-RELATED DISORDERS
Parent terms: is a autosomal dominant disease; is a central precocious puberty
